# ETV4 (ETS variant transcription factor 4)

Organism: Homo sapiens
Source: TransmiR v3, literature

Activated microRNAs (1):
- hsa-mir-200b: PMID 24072701

Repressed microRNAs (1):
- hsa-mir-125a: PMID 24913817
